microRNA set: HIST2H2AB
Species: Homo sapiens
Database: miEAA, miRTarBase mature

microRNAs (22):
- hsa-miR-1257
- hsa-miR-1276
- hsa-miR-302a-5p
- hsa-miR-3170
- hsa-miR-342-5p
- hsa-miR-34a-5p
- hsa-miR-4260
- hsa-miR-450a-2-3p
- hsa-miR-4651
- hsa-miR-4664-5p
- hsa-miR-496
- hsa-miR-5572
- hsa-miR-608
- hsa-miR-615-3p
- hsa-miR-6737-5p
- hsa-miR-6747-5p
- hsa-miR-6812-5p
- hsa-miR-6819-5p
- hsa-miR-6822-3p
- hsa-miR-6855-5p
- hsa-miR-760
- hsa-miR-8057
